# cellular defense response

Organism: Homo sapiens
Source: Harmonizome dataset GO Biological Process Annotations 2023
Set type: biological process
Association: gene-biological process associations from curated gene annotations
Measurement: association by literature curation

A defense response that is mediated by cells. (Gene Ontology, GO_0006968)

Genes (49):
ACKR2, ADORA2A, BECN1, C5AR1, CCR2, CCR3, CCR5, CCR6, CD300C, CD5L, CLEC5A, CX3CR1, CXCL9, CXCR2, DCDC2, EHHADH, FCMR, FOSL1, GNLY, HLA-G, IL36R, ITGB1, ITK, KIR2DL4, KIR2DS3,
KIR3DL2, KLRC2, KLRC3, KLRG1, LGALS3BP, LILRB2, LSP1, LY96, MNDA, NCF1, NCF2, NCR1, NCR2, PRF1, PTK2B, RAB23, RELA, SPN, TCIRG1, TRAT1, TYROBP, UMOD, VEZF1, ZNF148

Link: http://amigo.geneontology.org/amigo/term/GO_0006968
